Set: PMC7264416 F4
Species: Homo sapiens
Database: Enrichr library PFOCR Pathways 2023
Study: PMC7264416
Set type: genes read from a pathway figure of a published paper
Resource: https://pfocr.wikipathways.org/

Genes (26):
BCL2, BORA, CALR, CD14, CD28, FGFR3, GABARAP, GAD2, GEM, GRB2, HEXA, HTR2C, IRAK4, LAT, LBP, LEP, MRAS, PATJ, PCNA, PDE3B, SET, SKAP1, TH, TIRAP, TRA,
UCN
